Allergic Reaction
Homo sapiens, Harmonizome dataset DisGeNET Gene-Phenotype Associations

Link: https://www.disgenet.org/browser/0/1/0/C1527304
Set type: phenotype
Association: gene-phenotype associations curated from genetic association studies
Measurement: genetic association by data aggregation from genome-wide association and other genetic association studies

Genes (177):
HSPE1-MOB4, NRROS, HLA-DQA1, NDFIP1, SELP, JAZF1, GLB1, DCAF1, TLR6, CD274, COMMD1, D2HGDH, ACTR1A, TSBP1, CDK2AP1, STAM, HLA-B, IL13, STAT6, CCL2, CYP1A1, CCL3, IL6R, TNFRSF11A, PBX2,
IL5RA, TTC6, BACH2, HLA-DRB4, CD247, IQGAP1, NFKBIL1, IL17A, EVI5, RASA2, RERE, CXCL5, HLA-DPB1, ABO, RTEL1, IL33, DDX39B, LRRC32, SLC9A4, ITPKB, IL6, CCL8, HLA-DRB1, TSLP, EXD1,
CCL19, HLA-A, PEX14, FOSL2, ATP6V1G2, RUNX3, PTPRK, ADAD1, HSPD1, MICA, CXCR3, IL16, IL2RB, SUFU, SIK1, ZNF652, CD40LG, CCR6, TGFB1, TLR1, CCL7, ATXN2, BLTP1, IL36R, PF4,
HP, NFATC2, IL18, TNF, CCL17, SPATA31F3, IPCEF1, TNFAIP8, IL2RA, IFNG, LRRC3C, IL33R, ORMDL3, ITPR3, AQP2, CCL24, HLA-DRB5, HDAC7, INPP5D, CCL4, EMSY, FOXO1, CXCR2, CLEC16A, IL2,
DSG1, HLA-DRA, TTC33, RFTN2, BTNL2, TAC1, SLC68A1, MAP2K6, DIAPH1, ALB, CCR9, TLR10, OTULINL, ZPBP2, CXCL1, CX3CL1, SPP1, KYAT1, ATG5, LPP, KIF3A, ABCF1, ITGB2, IL18R1, TPD52L3,
IKZF3, IL4, IL18RAP, ERBB3, ARID1B, RORA, ITGB8, FAM114A1, CXCL9, ZNF365, BOLL, SLC15A2, PLCL1, FCER1G, PHF19, CCR2, TNFRSF1B, PSMA6, PSMD3, PPBP, HLA-DPA1, FLG, JAK2, HLA-DQB1, IL6ST,
MANBA, GSAP, CCR1, MTHFR, IL1B, KNG1, SMAD3, ZNF217, IL7R, TNFAIP3, ANAPC1, TNFRSF1A, MOB4, NCF4, CLEC4A, WDR36, GSDMB, RAD51B, IL1R2, CASP1, RUNX1, PIGX, MYLK, STAT5B, IL1R1,
CCL20, CCL11
